GO term: deoxyguanosine catabolic process
Species: Xenopus tropicalis
Database: Gene Ontology annotations
Description: The chemical reactions and pathways resulting in the breakdown of deoxyguanosine, a nucleoside consisting of the base guanine and the sugar deoxyribose.
Identifier: GO:0006161
Synonyms: deoxyguanosine breakdown; deoxyguanosine catabolism; deoxyguanosine degradation
Parent terms: is a 2'-deoxyribonucleoside catabolic process; is a purine deoxyribonucleoside catabolic process
Aspect: biological process
Evidence codes: IBA biological aspect of ancestor

Genes annotated directly (1):
- pnp (purine nucleoside phosphorylase): involved in, IBA
